Organism: Homo sapiens
Source: Enrichr library PFOCR Pathways 2023
Set type: genes read from a pathway figure of a published paper
Resource: https://pfocr.wikipathways.org/

Genes (9):
- DRAP1 (DR1 associated protein 1)
- FOXH1 (forkhead box H1)
- GDF1 (growth differentiation factor 1)
- LEFTY1 (left-right determination factor 1)
- LEFTY2 (left-right determination factor 2)
- NODAL (nodal growth differentiation factor)
- PITX2 (paired like homeodomain 2)
- SMAD2 (SMAD family member 2)
- SMAD3 (SMAD family member 3)

Gene set: PMC7443379 F8
Study: PMC7443379
